Organism: Homo sapiens
Source: DSigDB
Evidence: PubChem bioassay activity

Targets (2):
- HTR4 (5-hydroxytryptamine receptor 4)
- HTR7 (5-hydroxytryptamine receptor 7)

Compound: SB207710
